cuprous ion binding
Homo sapiens, Harmonizome dataset GO Molecular Function Annotations 2023

Interacting selectively and non-covalently with cuprous ion, copper(1+). (Gene Ontology, GO_1903136)

Link: http://amigo.geneontology.org/amigo/term/GO:1903136
Set type: molecular function
Association: gene-molecular function associations from curated gene annotations
Measurement: association by literature curation

Genes (9):
ATOX1, ATP7A, COX17, MUC2, PARK7, PRNP, SNCA, SNCB, SNCG
